Organism: Canis lupus familiaris
Source: Gene Ontology annotations
Aspect: biological process
Evidence codes: IEA electronic annotation

Genes annotated directly (1):
- HAMP (hepcidin antimicrobial peptide): involved in, IEA

GO term: negative regulation of iron export across plasma membrane
Any process that stops, prevents or reduces the frequency, rate or extent of export of iron ions from inside of a cell, across the plasma membrane and into the extracellular region.
Identifier: GO:1904039
Parent terms: is a negative regulation of iron ion transmembrane transport; is a regulation of iron export across plasma membrane
Regulates: negatively regulates iron ion export across plasma membrane
